Organism: Mus musculus
Source: miEAA, NPInter precursor

microRNAs (1):
mmu-mir-302a

microRNA set: NONMMUG020962
